# GO0035646 endosome to melanosome transport

Organism: Homo sapiens
Source: miEAA, miRWalk GO mature

microRNAs (12):
- hsa-miR-1-3p
- hsa-miR-101-3p
- hsa-miR-10a-5p
- hsa-miR-124-3p
- hsa-miR-181a-5p
- hsa-miR-26b-5p
- hsa-miR-30b-5p
- hsa-miR-3176
- hsa-miR-378a-3p
- hsa-miR-484
- hsa-miR-7-5p
- hsa-miR-877-3p
